# Acute Cerebrovascular Accidents

Organism: Homo sapiens
Source: Harmonizome dataset DisGeNET Gene-Disease Associations
Set type: disease
Association: gene-disease associations curated from genetic association studies
Measurement: genetic association by data aggregation from genome-wide association and other genetic association studies

Genes (140):
- OLR1 (oxidized low density lipoprotein receptor 1)
- SS18L1 (SS18L1 subunit of BAF chromatin remodeling complex)
- ALB (albumin)
- PAOX (polyamine oxidase)
- PRPF8 (pre-mRNA processing factor 8)
- ITGA2B (integrin subunit alpha 2b)
- CFLAR (CASP8 and FADD like apoptosis regulator)
- CYP2C9 (cytochrome P450 family 2 subfamily C member 9)
- FASTK (Fas activated serine/threonine kinase)
- PLAU (plasminogen activator, urokinase)
- SMOX (spermine oxidase)
- ICAM1 (intercellular adhesion molecule 1)
- SIRT1 (sirtuin 1)
- CETN1 (centrin 1)
- APOA1 (apolipoprotein A1)
- RAF1 (Raf-1 proto-oncogene, serine/threonine kinase)
- ITGB3 (integrin subunit beta 3)
- IGF1 (insulin like growth factor 1)
- CRP (C-reactive protein)
- GRIN2B (glutamate ionotropic receptor NMDA type subunit 2B)
- SPHKAP (SPHK1 interactor, AKAP domain containing)
- VSNL1 (visinin like 1)
- RGS7 (regulator of G protein signaling 7)
- SH2B3 (SH2B adaptor protein 3)
- NOS2 (nitric oxide synthase 2)
- TRIM13 (tripartite motif containing 13)
- RXRA (retinoid X receptor alpha)
- ESR1 (estrogen receptor 1)
- DLG4 (discs large MAGUK scaffold protein 4)
- ATM (ATM serine/threonine kinase)
- FGA (fibrinogen alpha chain)
- ZHX2 (zinc fingers and homeoboxes 2)
- ANK2 (ankyrin 2)
- CCHCR1 (coiled-coil alpha-helical rod protein 1)
- CEACAM3 (CEA cell adhesion molecule 3)
- PRNP (prion protein (Kanno blood group))
- CDK6 (cyclin dependent kinase 6)
- SNW1 (SNW domain containing 1)
- ZFHX3 (zinc finger homeobox 3)
- KDR (kinase insert domain receptor)
- LRCH1 (leucine rich repeats and calponin homology domain containing 1)
- KCNK3 (potassium two pore domain channel subfamily K member 3)
- ACE (angiotensin I converting enzyme)
- SLC12A3 (solute carrier family 12 member 3)
- GP6 (glycoprotein VI platelet)
- PRKAR1A (protein kinase cAMP-dependent type I regulatory subunit alpha)
- VKORC1 (vitamin K epoxide reductase complex subunit 1)
- IL6 (interleukin 6)
- PDE3A (phosphodiesterase 3A)
- IL1B (interleukin 1 beta)
- F12 (coagulation factor XII)
- CASZ1 (castor zinc finger 1)
- SELENBP1 (selenium binding protein 1)
- SOD1 (superoxide dismutase 1)
- MRS2 (magnesium transporter MRS2)
- PLAT (plasminogen activator, tissue type)
- SNCAIP (synuclein alpha interacting protein)
- SLC33A1 (solute carrier family 33 member 1)
- PSG2 (pregnancy specific beta-1-glycoprotein 2)
- EDNRA (endothelin receptor type A)
- LPA (lipoprotein(a))
- PPBP (pro-platelet basic protein)
- TSPAN2 (tetraspanin 2)
- INPP5K (inositol polyphosphate-5-phosphatase K)
- IRF1 (interferon regulatory factor 1)
- KLF2 (KLF transcription factor 2)
- F5 (coagulation factor V)
- PCYT1A (phosphate cytidylyltransferase 1A, choline)
- SELP (selectin P)
- MMP9 (matrix metallopeptidase 9)
- CEACAM7 (CEA cell adhesion molecule 7)
- FOXF2 (forkhead box F2)
- ZCCHC14 (zinc finger CCHC-type containing 14)
- TRPV4 (transient receptor potential cation channel subfamily V member 4)
- HDAC9 (histone deacetylase 9)
- NKX2-5 (NK2 homeobox 5)
- FGF13 (fibroblast growth factor 13)
- ALOX15 (arachidonate 15-lipoxygenase)
- SHBG (sex hormone binding globulin)
- NRG1 (neuregulin 1)
- CYP2B6 (cytochrome P450 family 2 subfamily B member 6)
- STS (steroid sulfatase)
- ENO2 (enolase 2)
- MMP12 (matrix metallopeptidase 12)
- CASR (calcium sensing receptor)
- APOE (apolipoprotein E)
- SERPINE1 (serpin family E member 1)
- PLA2G7 (phospholipase A2 group VII)
- VEGFA (vascular endothelial growth factor A)
- ARG1 (arginase 1)
- FXYD5 (FXYD domain containing ion transport regulator 5)
- CEBPZ (CCAAT enhancer binding protein zeta)
- TBX3 (T-box transcription factor 3)
- WNT2B (Wnt family member 2B)
- PLEKHM2 (pleckstrin homology and RUN domain containing M2)
- SPG7 (SPG7 matrix AAA peptidase subunit, paraplegin)
- PPIA (peptidylprolyl isomerase A)
- IL1A (interleukin 1 alpha)
- S100B (S100 calcium binding protein B)
- PLG (plasminogen)
- ANK1 (ankyrin 1)
- ARR3 (arrestin 3)
- NR1I3 (nuclear receptor subfamily 1 group I member 3)
- CXCR3 (C-X-C motif chemokine receptor 3)
- AGTR1 (angiotensin II receptor type 1)
- ATAD1 (ATPase family AAA domain containing 1)
- PF4 (platelet factor 4)
- F2 (coagulation factor II, thrombin)
- VWF (von Willebrand factor)
- TGFB1 (transforming growth factor beta 1)
- TTR (transthyretin)
- S100A1 (S100 calcium binding protein A1)
- PITX2 (paired like homeodomain 2)
- CXADR (CXADR cell adhesion molecule)
- IGFBP3 (insulin like growth factor binding protein 3)
- SDF4 (stromal cell derived factor 4)
- CEACAM5 (CEA cell adhesion molecule 5)
- TSPAN33 (tetraspanin 33)
- PRKAA2 (protein kinase AMP-activated catalytic subunit alpha 2)
- FGF2 (fibroblast growth factor 2)
- PACC1 (proton activated chloride channel 1)
- GFAP (glial fibrillary acidic protein)
- SH3PXD2A (SH3 and PX domains 2A)
- MTHFR (methylenetetrahydrofolate reductase)
- EDN1 (endothelin 1)
- TFPI (tissue factor pathway inhibitor)
- AHR (aryl hydrocarbon receptor)
- BDNF (brain derived neurotrophic factor)
- HTR4 (5-hydroxytryptamine receptor 4)
- GDE1 (glycerophosphodiester phosphodiesterase 1)
- PTGS2 (prostaglandin-endoperoxide synthase 2)
- TNF (tumor necrosis factor)
- ABO (ABO, alpha 1-3-N-acetylgalactosaminyltransferase and alpha 1-3-galactosyltransferase)
- ITGAV (integrin subunit alpha V)
- TLR4 (toll like receptor 4)
- TAC1 (tachykinin precursor 1)
- COPS5 (COP9 signalosome subunit 5)
- MOAP1 (modulator of apoptosis 1)
- UCP2 (uncoupling protein 2)
- IL1RN (interleukin 1 receptor antagonist)

Link: https://www.disgenet.org/browser/0/1/0/C0751956
